Synostosis of joints
Homo sapiens, Human Phenotype Ontology gene annotations

The abnormal fusion of neighboring bones across a joint.

Identifier: HP:0100240
Synonyms: Bony ankylosis; Fusion of joints
Parent terms: is a Abnormal joint morphology; is a Abnormality of joint mobility
Child terms with annotated genes: Vertebral fusion (76); Fusion of middle ear ossicles (3); Synostosis involving bones of the lower limbs (33); Synostosis involving bones of the upper limbs (132); Synostosis involving digits (23); Synostosis of metacarpals/metatarsals (20); Synostosis of carpals/tarsals (50)

Genes with this phenotype in their diseases (25):
- ACVR1 (activin A receptor type 1): Fibrodysplasia ossificans progressiva (ORPHA:337, occasional)
- APC (APC regulator of Wnt signaling pathway): Cenani-Lenz syndrome (ORPHA:3258, very frequent)
- ATP7A (ATPase copper transporting alpha): Occipital horn syndrome (ORPHA:198, frequent)
- BAZ1B (bromodomain adjacent to zinc finger domain 1B): Williams syndrome (ORPHA:904, occasional)
- BUD23 (BUD23 rRNA methyltransferase and ribosome maturation factor): Williams syndrome (ORPHA:904, occasional)
- CLIP2 (CAP-Gly domain containing linker protein 2): Williams syndrome (ORPHA:904, occasional)
- DNAJC30 (DnaJ heat shock protein family (Hsp40) member C30): Williams syndrome (ORPHA:904, occasional)
- EIF4H (eukaryotic translation initiation factor 4H): Williams syndrome (ORPHA:904, occasional)
- ELN (elastin): Williams syndrome (ORPHA:904, occasional)
- FKBP6 (FKBP prolyl isomerase family member 6 (inactive)): Williams syndrome (ORPHA:904, occasional)
- GTF2I (general transcription factor IIi): Williams syndrome (ORPHA:904, occasional)
- GTF2IRD1 (GTF2I repeat domain containing 1): Williams syndrome (ORPHA:904, occasional)
- GTF2IRD2 (GTF2I repeat domain containing 2): Williams syndrome (ORPHA:904, occasional)
- LIMK1 (LIM domain kinase 1): Williams syndrome (ORPHA:904, occasional)
- LRP4 (LDL receptor related protein 4): Cenani-Lenz syndrome (ORPHA:3258, very frequent)
- METTL27 (methyltransferase like 27): Williams syndrome (ORPHA:904, occasional)
- NCF1 (neutrophil cytosolic factor 1): Williams syndrome (ORPHA:904, occasional)
- PTH1R (parathyroid hormone 1 receptor): Blomstrand lethal chondrodysplasia (ORPHA:50945, frequent)
- RFC2 (replication factor C subunit 2): Williams syndrome (ORPHA:904, occasional)
- RIPK4 (receptor interacting serine/threonine kinase 4): Bartsocas-Papas syndrome (ORPHA:1234, very frequent)
- SMOC1 (SPARC related modular calcium binding 1): Microphthalmia with limb anomalies (ORPHA:1106, very frequent)
- STX1A (syntaxin 1A): Williams syndrome (ORPHA:904, occasional)
- TBL2 (transducin beta like 2): Williams syndrome (ORPHA:904, occasional)
- TMEM270 (transmembrane protein 270): Williams syndrome (ORPHA:904, occasional)
- VPS37D (VPS37D subunit of ESCRT-I): Williams syndrome (ORPHA:904, occasional)

Further genes annotated to more specific terms (181):
ABCC6, AEBP1, AFF4, ANAPC1, ANKRD11, ASH1L, ASXL2, B3GALT6, B3GAT3, B4GALT7, BCOR, BHLHA9, BICRA, BMPER, BMPR1B, BPNT2, BRAF, BRD4, CANT1, CBL, CDH11, CHD4, CHN1, CHRNA1, CHRND,
CHRNG, CHST3, CHSY1, COL27A1, COL2A1, COLEC10, COLEC11, CPLX1, CSGALNACT1, CTBP1, CYP26B1, DCC, DHODH, DHRS3, DKK1, DLL3, DNAL4, DONSON, DYNC2LI1, EIF4A3, ENPP1, ESCO2, EVC, EVC2, FANCI,
FEM1B, FGD1, FGF16, FGF9, FGFR1, FGFR2, FGFR3, FGFRL1, FKRP, FLNA, FLNB, FN1, FUZ, GDF3, GDF5, GDF6, GLI1, GLI3, GPC3, GPC4, GSC, HDAC8, HES7, HGD, HOXA11,
HOXA13, HOXD13, IHH, IL1RN, KANSL1, KAT6B, KDM6B, KRAS, LETM1, LMBR1, LZTR1, MACROH2A1, MAF, MAFB, MAP3K20, MAP3K7, MASP1, MAU2, MECOM, MEOX1, MESP2, MKKS, MLXIPL, MRAS, MYH3,
MYH8, MYO18B, NADSYN1, NALCN, NIPBL, NOG, NONO, NOTCH3, NRAS, NSD2, NTN1, NXN, OFD1, PAX3, PCNT, PIEZO2, PITX1, PLOD2, POLR1D, POR, PORCN, PQBP1, PRKACA, PRKACB, PTCH1,
PTCH2, PTDSS1, PTPN11, PUF60, RAD21, RAD51, RAF1, RASA2, RBM8A, RECQL4, RIT1, RNU12, ROR2, RPL26, RRAS, RRAS2, SALL1, SALL4, SETBP1, SF3B2, SF3B4, SHH, SIX6, SLC26A2, SMAD4,
SMAD6, SMC1A, SMC3, SOS1, SOS2, SOX2, SOX5, SPRED2, SUFU, TBX15, TBX22, TBX4, TBX5, TBX6, TCF12, TFAP2A, TFAP2B, TMCO1, TNNI2, TNNT3, TOP2B, TPM2, TWIST1, UBAP2L, VANGL1,
WBP11, WHCR, WNT7A, XYLT1, ZIC1, ZIC3
